# Somatic cells, Testicle

Organism: Macaca fascicularis
Source: singleCellBase
Tissue: Testicle

Markers, PMID 32795394 (1):
VIM

Papers: Single-Cell RNA Sequencing of the Cynomolgus Macaque Testis Reveals Conserved Transcriptional Profiles during Mammalian Spermatogenesis
